GO term: podosome
Species: Mus musculus
Database: Gene Ontology annotations
Description: An actin-rich adhesion structure characterized by formation upon cell substrate contact and localization at the substrate-attached part of the cell, contain an F-actin-rich core surrounded by a ring structure containing proteins such as vinculin and talin, and have a diameter of 0.5 mm.
Identifier: GO:0002102
Parent terms: is a actin-based cell projection
Child terms with annotated genes: podosome core (3); podosome ring (2)
Aspect: cellular component
Evidence codes: IBA biological aspect of ancestor; IDA direct assay; IEA electronic annotation; ISO sequence orthology; ISS sequence or structural similarity; TAS traceable author statement

Genes annotated directly (31):
- Flna (filamin, alpha): located in, IDA PMID:23525008; IEA
- Spata13 (spermatogenesis associated 13): located in, IDA PMID:23525008; IEA
- Arap1 (ArfGAP with RhoGAP domain, ankyrin repeat and PH domain 1): located in, IDA PMID:30240610; IEA
- Erc1 (ELKS/RAB6-interacting/CAST family member 1): located in, IDA PMID:23525008; IEA
- Tpm4 (tropomyosin 4): located in, IDA (part of osteoclast) PMID:16765662
- Cd2ap (CD2-associated protein): is active in, IDA PMID:17606992
- Flii (flightless I actin binding protein): located in, IDA PMID:23525008; IEA
- Palld (palladin, cytoskeletal associated protein): located in, IEA; ISO
- Lpxn (leupaxin): is active in, IBA | located in, IDA PMID:12674328; IEA; ISO
- Kif9 (kinesin family member 9): located in, IEA; ISO
- Fscn1 (fascin actin-bundling protein 1): located in, ISS; IEA; ISO
- Ptpn12 (protein tyrosine phosphatase, non-receptor type 12): located in, IDA PMID:12674328; IEA
- Adam8 (a disintegrin and metallopeptidase domain 8): located in, TAS PMID:19397475; ISS; ISO
- Tns3 (tensin 3): located in, IDA PMID:27505886; IEA
- Sh3pxd2a (SH3 and PX domains 2A): located in, IDA PMID:12615925; ISS; IEA; ISO
- Mapk8 (mitogen-activated protein kinase 8): located in, IDA PMID:24127566
- Tpm3 (tropomyosin 3, gamma): located in, IDA (part of osteoclast) PMID:16765662
- Fermt3 (fermitin family member 3): located in, IDA (part of macrophage) PMID:16876785; IDA (part of myeloid dendritic cell) PMID:16876785; IDA PMID:16876785; IEA
- Src (src proto-oncogene, non-receptor tyrosine kinase): located in, IDA (part of fibroblast) PMID:17893324
- Bin2 (bridging integrator 2): is active in, IBA | located in, ISS; ISO
- Sh3pxd2b (SH3 and PX domains 2B): located in, IDA PMID:19144821; IDA PMID:19669234; IEA
- Asap1 (ArfGAP with SH3 domain, ankyrin repeat and PH domain1): is active in, IBA | located in, IDA (part of fibroblast) PMID:21352810; IDA (part of fibroblast) PMID:17893324
- Vcl (vinculin): located in, IDA (part of fibroblast) PMID:17893324; IEA
- Dock5 (dedicator of cytokinesis 5): located in, IDA PMID:27505886; IEA
- Cttn (cortactin): located in, IDA (part of fibroblast) PMID:17893324; IEA
- Phldb2 (pleckstrin homology like domain, family B, member 2): located in, ISS; IEA; ISO
- Arhgef2 (Rho/Rac guanine nucleotide exchange factor 2): located in, IDA (part of fibroblast) PMID:21352810
- Plec (plectin): located in, IDA PMID:23525008; IEA
- Dbnl (drebrin-like): located in, IDA PMID:22303001; IEA
- Actr3 (ARP3 actin-related protein 3): located in, ISO; IEA
- Amotl2 (angiomotin-like 2): located in, ISS; IEA; ISO

Genes annotated directly: located in, IEA (11):
Rhou, Hnrnpk, Wdr1, Svil, Nos1ap, Arhgef5, Scn8a, Scin, Dnm2, Afap1l1, Sh3gl1

Genes annotated directly: located in, ISO (5):
- Vcam1 (vascular cell adhesion molecule 1)
- Ccn5 (cellular communication network factor 5)
- Lcp1 (lymphocyte cytosolic protein 1)
- Gsn (gelsolin)
- Actb (actin, beta)

Further genes annotated to more specific terms (2):
- Arpc2 (actin related protein 2/3 complex, subunit 2)
- Actr2 (actin related protein 2)
